Gene list: Pleural empyema
Species: Homo sapiens
Database: Enrichr library Jensen DISEASES
Set type: genes associated with a disease
Resource: http://diseases.jensenlab.org/

Genes (10):
CRP, CTSC, HTRA3, MUCL1, PDLIM7, PGBD1, PTBP3, SMC2, SNORD81, TMEM131
